# vacuolar proton-transporting V-type ATPase, V0 domain

Organism: Candidozyma auris
Source: Gene Ontology annotations
Aspect: cellular component
Evidence codes: IEA electronic annotation

The V0 domain of a proton-transporting V-type ATPase found in the vacuolar membrane.

Genes annotated directly (1):
- B9J08_001677: part of, IEA

Identifier: GO:0000220
Synonyms: vacuolar hydrogen ion-transporting ATPase V0 domain
Parent terms: is a proton-transporting V-type ATPase, V0 domain; part of vacuolar proton-transporting V-type ATPase complex
